Camptocormia
Homo sapiens, Rat Genome Database disease ontology annotations

Identifier: DOID:9004493
Synonyms: Bent spine; Bent Spine Syndrome; Camptocormism
Parent terms: is a spinal muscular atrophy; is a Spinal Curvatures; is a Axial Myopathy, Late-Onset
Evidence codes: EXP inferred from experiment; IAGP association of genotype and phenotype

Genes annotated directly (3):
- GDF3 (growth differentiation factor 3): EXP from CTD PMID:22613031
- POLG (DNA polymerase gamma, catalytic subunit): IAGP from ClinVar PMID:16621917
- RRM2B (ribonucleotide reductase regulatory TP53 inducible subunit M2B): IAGP from ClinVar PMID:17486094
